linear
Homo sapiens, Harmonizome dataset GeneRIF Biological Term Annotations

Set type: biological term
Association: gene-biological term associations from literature-supported statements describing functions of genes
Measurement: association by literature curation

Genes (159):
ACE, ACTR2, ADIPOQ, ADORA2A, ADRA2A, ADRA2B, ADRB1, AFM, AHI1, ALB, APOA1, APOC2, APOE, APP, AQP4, AR, BCL2, BMP2, BRAF, C1QA, C1QB, C1QC, CALB2, CALCA, CASK,
CASKIN1, CASQ2, CCL2, CDC42, CDKN1A, CETN2, CETP, CFTR, CHGA, CHRM3, COL4A3, COL4A5, COMT, COX7B, CP, CRP, CTNNB1, CXCL1, CYP11B2, CYP2C9, CYP2D6, CYP4F2, DAAM1, DEFB103B, DIAPH1,
DLG4, DMPK, DNMBP, DSG1, DSG3, EGFR, EIF4A2, ESR2, FASLG, FDX1, FDXR, FGF10, FGF2, FLII, FOXO1, FTO, GAD2, GC, GCH1, GFPT1, GSTM1, GSTP1, GSTT1, GZMB, HBA1,
HCCS, HIF1A, HLA-B, HLA-DQB1, HMGA2, HRAS, IFNAR1, IGF1, IGF1R, IKBKG, IL6, INPPL1, ISL1, KCNH2, KLK3, KMT5A, KNL1, LCAT, LEP, MAP2K1, MAP2K2, MAPK1, MAPK3, MAPK8, MC4R,
MGMT, MIR143, MIR145, MIR146A, MIR155, MLXIPL, MOG, MSH2, MSH6, MTHFR, MUC5B, NAMPT, NFKB1, NOS3, NPM1, NPPB, NPPC, NRG1, NSMAF, OGA, OGT, OTULIN, PILRA, PLAU, POC5,
PON1, PRSS50, PTBP1, PTH, PTHLH, RBCK1, RECK, RET, RNASE1, RNF31, SCN9A, SLC6A4, SMAD2, SMAD3, SNCA, SORT1, SOST, TERF2, TGFB1, TGFBR1, TGFBR2, TLN1, TNF, TNFAIP3, TOP2A,
TP53, UBC, UBD, UBE2L3, VDR, VEGFA, VKORC1, WNT4, ZAP70
